Organism: Homo sapiens
Source: ChEA3 tissue library, upper GI
Content: genes co-expressed with the factor in samples of this tissue

Co-expressed genes (300):
RPS4XP9, CTD-2587H24.1, RPL12P36, SIGLECL1, RPL22P19, SLC47A1, ZXDB, CNTNAP5, ATP5PBP1, ATP6V0E1P1, RPL7P36, COASY, FRG1BP, XRN2, DCAF13, NUP210L, A1CF, CTB-102L5.4, CDC7, EYA4, SIX2, ZNF385A, SCAND3P1, COL6A4P2, PYCR3,
RPL36AP33, UBE2V1P2, ZNF189, TTC41P, WNT10A, NBEAP1, ART5, DARS2, NBPF17P, AC069542.1, LMO2, RPL23AP37, LGALS14, CDC25B, RP11-681N23.1, SUPT16H, ZNF488, TCF3, PLK1, RIDA, KCNK17, IFT70B, EXOSC3, HOXD11, CHCHD2,
NIPSNAP2, SLC35A4, SETP20, MROH6, EIF5A, ARMCX6, KPNA2, AC009302.2, NEK2P4, RPL15P18, SLC9A3P2, ISG20L2, TEDC1, SSU72L5, CCT5, PSPHP1, SPR, SSU72L2, VAX2, ALX4, TAGLN2, HMX1, KRT18P28, ANXA2P1, VOPP1,
PDIA3, RP5-961K14.1, PPIAP9, USP27X, TEX19, SHMT2, DUSP5P1, HOXD12, SSTR5, HDGF, TLX1, FOXM1, PAX7, CHCHD2P8, RP11-5P18.10, CCT6A, ABHD17AP4, XRCC6P2, EGFR, KRT8P14, TEX261, YBX1P2, C1QL4, NRG1, HSPD1,
AL021546.6, SCD, LOXL3, HSPE1P3, RP11-416L21.1, FSCN1, MYBL2, POTEF, PPP1R7, GJA3, IQCJ-SCHIP1, RP11-989E6.13, RPL8, CCT5P2, HNRNPA1P21, NOLC1, SLC25A5P5, INHA, RANP1, TPX2, OLR1, ESPNL, PRSS23, RP11-571M6.15, GOT2,
LHX3, RP11-146E13.5, HOXD13, LPCAT1, IARS2, NKX1-2, LDHA, HTR6, SH2D2A, TIGD3, SRP9P1, CLSTN1, ULBP3, RP11-540B6.2, SPANXD, ZFP37, MCM2, CRYBB2, SPANXA1, SPANXA2, WDR5, ISG15, RP11-216L13.21, AC018641.7, DHX40P1,
KRT9, STIP1, KLK14, PSPH, MYOF, KDM1A, FAM201B, GDI2, MCM7, RP11-244F12.1, TSSK6, RP4-641G12.4, RBBP8NL, RP11-262H14.5, YWHAZP2, ALG1L6P, AP000619.5, VSTM5, YBX1, SLC25A5, KRT8P13, FIGNL1, CDH3, COL17A1, HNRNPA3P10,
GEMIN8P4, FXYD5, AURKA, MTX1LP, POLD2P1, GAPDHP65, RPL12P33, GTF2IP5, B4GALT5, PKM, C10orf88, GAPDHP69, NECAB2, SPANXC, ANKRD63, RP11-190G13.4, PFN1, RP11-500M8.7, HNRNPA3P12, COX19, AC078899.1, CCT7, CTB-52I2.4, RHEBL1, IFRD1,
RPS3AP44, KRT8P10, HMGA1P8, SCDP1, XRCC6, DYRK1B, GARS1, RP11-277B15.1, PUS7, EEF1A1P16, PTGES, RP11-819M15.2, TXNP3, AC104308.2, PSAT1, RP4-633I8.3, TPI1, CYP2F2P, SAPCD2, RANGRF, CHCHD2P2, FIBCD1, BNIP3P11, GNPDA1, HSPD1P5,
TEX29, PABPC4L, RP4-700A9.1, DEFB126, UBQLN4P1, CEP55, ZNF768, MARS1, TRIM14, PXN, IRAK1, HOXC13, SPAG5, CTC-308K20.3, CPA5, SCRN1, ZNF572, TAS2R38, EIF5AP4, AHCY, ACTBP1, NDC1, RP11-115L11.1, CDCA7, HNRNPA1P26,
RPL7P6, RP11-57B24.1, HOXC10, GJC2, AL590762.6, RANP6, RP11-603B24.2, ARTN, CYCSP39, WNT7B, KRT74, SNRPB, GAPDHP58, ACTL8, WNT8B, RP3-323B6.1, GAPDHP38, PKMP5, UBFD1, OXCT2, AC097711.1, SUMF2, VANGL2, CSE1L, FAM53A,
RFWD3, NUTM2F, AC090945.1, SETP14, HSPE1-MOB4, HOXC9, KLK6, RPL5P24, CDC6, RPSAP4, HNRNPA1P8, H2BW1, RP11-467H10.1, SLC25A6, AJUBA, TKT, PINX1, EMX1, XRCC6P5, SAR1AP1, RPSAP76, PRPS1P2, ANLN, ACKR1, TSSK5P

Transcription factor: SIX4 (SIX homeobox 4)
